Gene list: MP:0001211 wrinkled skin
Species: Mus musculus
Database: Enrichr library MGI Mammalian Phenotype 2017
Set type: genes associated with a phenotype

Genes (24):
Gba1 Kcnj1 Asprv1 Cldn1 Zdhhc13 Cbs Tgm1 Dsg4 Ass1 Scd1 Jup TP63 Cask Hr C8ORF44-SGK3 Myo5b Sp6 Gsdma3 Cldn7 St14 Mybl1 En1 Foxn1 Plagl1
